Organism: Schizosaccharomyces pombe
Source: PomBase single-locus phenotype annotations

Genes whose perturbation gives this phenotype (4):
- zhf1 (ER zinc importer, CDF family, Zhf1): zhf1delta (deletion, Substance quantification) PMID:18637840
- zip2 (zinc transporter): zip2delta (deletion, Substance quantification) PMID:18637840
- zip3 (ZIP zinc transporter 1): zip3delta (deletion, Substance quantification) PMID:18637840
- zrt1 (high-affinity Zn(2+) transporter Zrt1): zrt1delta (deletion, Substance quantification) PMID:18637840

Phenotype: normal cellular phosphorus level
A cell phenotype observed in the vegetative growth phase of the life cycle in which the amount of a phosphorus-containing substance measured in a cell is normal (i.e. indistinguishable from wild type).
Identifier: FYPO:0001543
Synonyms: normal cellular level of phosphorus-containing substance; normal cellular phosphorus level during vegetative growth
Parent terms: is a normal level of substance in cell during vegetative growth
